Organism: Homo sapiens
Source: KEA3, Cheng.PPI library
Content: binding partners compiled by Cheng and colleagues

Interacting proteins (10):
CD4, STRN4, C8orf33, MRPL44, LCK, CD7, SIRT1, MTNR1B, PITPNA, TNNT1

Kinase: PI4KA (phosphatidylinositol 4-kinase alpha)
